# mast cell, thymus

Organism: Homo sapiens
Source: Human Reference Atlas ASCT+B tables
Organ: thymus
References: https://doi.org/10.1097/00000478-199003000-00010; https://doi.org/10.1126/science.aay3224

Gene markers (10):
- LMO4 (LIM domain only 4)
- CPA3 (carboxypeptidase A3)
- HPGDS (hematopoietic prostaglandin D synthase)
- TNFSF10 (TNF superfamily member 10)
- PLIN2 (perilipin 2)
- GATA2 (GATA binding protein 2)
- TPSAB1 (tryptase alpha/beta 1)
- TPSB2 (tryptase beta 2)
- HDC (histidine decarboxylase)
- IL33R (interleukin 33 receptor)

Located in: thymus trabecula
